Organism: Homo sapiens
Source: Rat Genome Database disease ontology annotations
Evidence codes: EXP inferred from experiment; IAGP association of genotype and phenotype; ISO sequence orthology

Genes annotated directly (28):
- AHNAK (AHNAK nucleoprotein): IAGP from ClinVar PMID:21681106
- AKT3 (AKT serine/threonine kinase 3): IAGP from ClinVar PMID:21681106
- C2CD4B (C2 calcium dependent domain containing 4B): IAGP from ClinVar PMID:21681106
- CASC15 (cancer susceptibility 15): IAGP from ClinVar PMID:21681106
- CEP83 (centrosomal protein 83): IAGP from ClinVar PMID:21681106
- CFTR (CF transmembrane conductance regulator): IAGP from ClinVar PMID:21681106
- CLDN18 (claudin 18): IAGP from ClinVar PMID:21681106
- CRISP2 (cysteine rich secretory protein 2): IAGP from ClinVar PMID:21681106
- CTXND1 (cortexin domain containing 1): IAGP from ClinVar PMID:21681106
- DES (desmin): IAGP from ClinVar PMID:21681106
- DNAH12 (dynein axonemal heavy chain 12): IAGP from ClinVar PMID:21681106
- EDNRB (endothelin receptor type B): ISO PMID:8570650
- ETFDH (electron transfer flavoprotein dehydrogenase): IAGP from ClinVar PMID:21681106
- FHIT (fragile histidine triad diadenosine triphosphatase): IAGP from ClinVar PMID:21681106
- HIC2 (HIC ZBTB transcriptional repressor 2): IAGP from ClinVar PMID:21681106
- L3MBTL4 (L3MBTL histone methyl-lysine binding protein 4): IAGP from ClinVar PMID:21681106
- LINGO2 (leucine rich repeat and Ig domain containing 2): IAGP from ClinVar PMID:21681106
- MTX2 (metaxin 2): IAGP from ClinVar PMID:21681106
- OTOGL (otogelin like): IAGP from ClinVar PMID:21681106
- PCNT (pericentrin): IAGP from ClinVar PMID:21681106
- RET (ret proto-oncogene): IAGP from ClinVar PMID:25741868
- RHCE (Rh blood group CcEe antigens): IAGP from ClinVar PMID:21681106
- SDK1 (sidekick cell adhesion molecule 1): IAGP from ClinVar PMID:21681106
- SLC25A13 (solute carrier family 25 member 13): IAGP from ClinVar PMID:21681106
- SLC6A6 (solute carrier family 6 member 6): IAGP from ClinVar PMID:21681106
- SLC8A1 (solute carrier family 8 member A1): EXP from CTD PMID:15185227; IAGP from ClinVar PMID:21681106
- TMEM132C (transmembrane protein 132C): IAGP from ClinVar PMID:21681106
- ZEB2 (zinc finger E-box binding homeobox 2): IAGP from ClinVar PMID:25741868

Further genes annotated to more specific terms (93):
OCRL, GLI3, ZHX2, ZNF592, NUP98, SNF8, NTRK1, MAN2A2, MED15, NOTCH4, NCLN, BMI1, EDN3, IKBKB, GSTM1, IHH, MGAM2, TMEM165, YWHAE, PGRMC2, ABCA4, MPZ, UTP25, CREBBP, PTPN4,
CNTN5, PACS1, NRG3, F5, ITGB1, MIR128-1, LCT-AS1, PROKR1, NRG1, MPO, SHH, PIGO, ECE1, WNT8B, NTF3, EP300, ACHE, NGFR, SEMA3D, DSCAM, ERBB2, AFAP1-AS1, KIF1A, SKI, CHD5,
FAT3, STX1A, DPPA5, LOC130003959, GDNF, CSMD3, FMN2, GSTT1, HDAC8, SMC3, CAVIN2, NRP2, NEK9, MIR206, RMRP, TGFB2, MIR218-1, CD14, NAV2, SERPINF1, AEBP2, TBATA, MYBPC3, SLC22A1, SOX10,
PHOX2B, SLC2A1, VDR, SORBS1, L1CAM, MIR195, OGT, DENND3, PHAX, KIT, POR, SLC6A8, NRTN, KIFBP, OAS3, GFRA1, PHRF1, CLUH

Disease: megacolon
A colonic disease that is characterized by an abnormal dilation of the colon.
Identifier: DOID:11372
Synonyms: dilatation of colon
Parent terms: is a colonic disease
Child terms with annotated genes: Hirschsprung's disease (97)
